Relations of Homo sapiens TRS-AGA2-3 in curated interaction databases, through Pathway Commons

TRS-AGA2-3 interacts with SARS1 (BioGRID) [PMID 9637248].